Pannexins (PANX)
Homo sapiens, HGNC gene groups

Pannexins (from Greek 'pan' all, and from Latin 'nexus' connection) are a family of vertebrate proteins identified by their homology to the invertebrate innexins. While innexins are responsible for forming gap junctions in invertebrates, the pannexins have been shown to predominantly exist as large transmembrane channels connecting the intracellular and extracellular space, allowing the passage of ions and small molecules between these compartments (such as ATP and sulforhodamine B).   References: PMID:15028292.

Identifier: HGNC group 288
Parent terms: subgroup of Tetraspan junctional complex superfamily; subgroup of Ion channels by channel type

Members (3):
- PANX3 (pannexin 3)
- PANX1 (pannexin 1)
- PANX2 (pannexin 2)
